Organism: Homo sapiens
Source: miEAA, GO Annotations indirect mature

microRNAs (65):
hsa-miR-6083, hsa-miR-4424, hsa-miR-203b-3p, hsa-miR-519b-3p, hsa-miR-20b-5p, hsa-miR-4254, hsa-miR-6878-5p, hsa-miR-6731-5p, hsa-miR-4432, hsa-miR-206, hsa-miR-1343-3p, hsa-miR-93-5p, hsa-miR-5590-3p, hsa-miR-6128, hsa-miR-1-3p, hsa-miR-6783-3p, hsa-miR-494-3p, hsa-miR-30c-2-3p, hsa-miR-30b-5p, hsa-miR-20a-5p, hsa-miR-15a-3p, hsa-miR-6871-5p, hsa-miR-8087, hsa-miR-2054, hsa-miR-142-5p,
hsa-miR-526b-3p, hsa-miR-4796-3p, hsa-miR-26a-5p, hsa-miR-17-5p, hsa-miR-548ah-5p, hsa-miR-519a-3p, hsa-miR-6767-3p, hsa-miR-30c-1-3p, hsa-miR-3690, hsa-miR-101-5p, hsa-miR-155-5p, hsa-miR-3609, hsa-miR-4662a-3p, hsa-miR-8064, hsa-miR-92a-3p, hsa-miR-3912-3p, hsa-miR-4679, hsa-miR-4677-3p, hsa-miR-8485, hsa-miR-337-3p, hsa-miR-30e-5p, hsa-miR-106a-5p, hsa-miR-613, hsa-miR-20a-3p, hsa-miR-6788-5p,
hsa-miR-16-5p, hsa-miR-519c-3p, hsa-miR-519d-3p, hsa-miR-1178-5p, hsa-miR-8085, hsa-miR-26b-5p, hsa-miR-199a-3p, hsa-miR-200a-3p, hsa-miR-499a-5p, hsa-miR-34a-5p, hsa-miR-448, hsa-miR-1182, hsa-miR-4719, hsa-miR-484, hsa-miR-106b-5p

microRNA set: mitochondrial promoter sequence-specific DNA binding (GO:0001018)
